Compounds and their targets, DGIdb
Organism: Homo sapiens

[125I]SARAFOTOXIN S6B: EDNRA (agonist; GuideToPharmacology)
ENDOTHELIN-2: EDNRA (agonist; GuideToPharmacology)
[18F]ET-1 (HUMAN, MOUSE, RAT): EDNRA (agonist; GuideToPharmacology)
[125I]ET-1 (HUMAN, MOUSE, RAT): EDNRA (agonist; GuideToPharmacology); EDNRB (agonist; GuideToPharmacology)
ENDOTHELIN-1: EDNRA (agonist; GuideToPharmacology, TTD); EDNRB (TTD)
ATRASENTAN HYDROCHLORIDE: EDNRA (inhibitor; ChEMBL)
ENRASENTAN: EDNRA (inhibitor; ChEMBL); EDNRB (inhibitor; ChEMBL)
SITAXENTAN SODIUM: EDNRA (inhibitor; ChEMBL); EDNRB (inhibitor; ChEMBL)
TEZOSENTAN: EDNRA (inhibitor; ChEMBL); EDNRB (inhibitor; ChEMBL)
APROCITENTAN: EDNRA (inhibitor; ChEMBL, GuideToPharmacology); EDNRB (inhibitor; ChEMBL, GuideToPharmacology)
ZIBOTENTAN: EDNRA (inhibitor; ChEMBL, GuideToPharmacology, MyCancerGenomeClinicalTrial, TALC, TdgClinicalTrial)
DARUSENTAN: EDNRA (inhibitor; ChEMBL, GuideToPharmacology, TTD, TdgClinicalTrial); EDNRB (inhibitor; ChEMBL)
CLAZOSENTAN: EDNRA (inhibitor; ChEMBL, GuideToPharmacology, TTD, TdgClinicalTrial); EDNRB (inhibitor; GuideToPharmacology)
AVOSENTAN: EDNRA (inhibitor; ChEMBL, GuideToPharmacology, TdgClinicalTrial)
SITAXENTAN: EDNRA (inhibitor; ChEMBL, GuideToPharmacology, TdgClinicalTrial); EDNRB (inhibitor; ChEMBL)
BOSENTAN ANHYDROUS: EDNRA (inhibitor; ChEMBL, TEND, TTD, TdgClinicalTrial); NR1I2 (PharmGKB); EDNRB (inhibitor; ChEMBL, GuideToPharmacology, TEND, TTD, TdgClinicalTrial)
BQ-123: EDNRA (inhibitor; ChEMBL, TTD)
NEBENTAN: EDNRA (inhibitor; ChEMBL, TTD, TdgClinicalTrial)
BQ123: EDNRA (inhibitor; GuideToPharmacology)
PD164333: EDNRA (inhibitor; GuideToPharmacology)
[125I]PD164333: EDNRA (inhibitor; GuideToPharmacology)
[3H]S0139: EDNRA (inhibitor; GuideToPharmacology)
PD-156707: EDNRA (inhibitor; GuideToPharmacology)
[125I]PD151242: EDNRA (inhibitor; GuideToPharmacology)
[3H]BQ123: EDNRA (inhibitor; GuideToPharmacology)
EDONENTAN ANHYDROUS: EDNRA (inhibitor; GuideToPharmacology)
SB234551: EDNRA (inhibitor; GuideToPharmacology)
BMS-193884: EDNRA (inhibitor; GuideToPharmacology); EDNRB (inhibitor; GuideToPharmacology)
ATRASENTAN: EDNRA (inhibitor; GuideToPharmacology, TTD, TdgClinicalTrial); EDNRB (inhibitor; GuideToPharmacology); SLCO1B1 (PharmGKB)
[ALA1,3,11,15]ET-1: EDNRB (agonist; GuideToPharmacology)
ENDOTHELIN-3: EDNRB (agonist; GuideToPharmacology)
[125I][ALA1,3,11,15]ET-1: EDNRB (agonist; GuideToPharmacology)
SARAFOTOXIN S6C: EDNRB (agonist; GuideToPharmacology)
BQ 3020: EDNRB (agonist; GuideToPharmacology)
[125I]BQ3020: EDNRB (agonist; GuideToPharmacology)
SOVATELTIDE: EDNRB (agonist; GuideToPharmacology, TTD, TdgClinicalTrial); EDNRA (TdgClinicalTrial)
AMBRISENTAN: EDNRB (inhibitor; ChEMBL, GuideToPharmacology, TEND, TdgClinicalTrial); EDNRA (inhibitor; ChEMBL, GuideToPharmacology, TEND, TTD, TdgClinicalTrial); CYP2C19 (PharmGKB)
MACITENTAN: EDNRB (inhibitor; ChEMBL, GuideToPharmacology, TTD, TdgClinicalTrial); EDNRA (inhibitor; ChEMBL, GuideToPharmacology, TTD, TdgClinicalTrial)
K-8794: EDNRB (inhibitor; GuideToPharmacology)
RES7011: EDNRB (inhibitor; GuideToPharmacology)
